Organism: Homo sapiens
Source: Enrichr library Rummagene transcription factors
Set type: gene sets mined from supplementary tables of open-access papers
Resource: https://rummagene.com/

Genes (10):
- BIRC5 (baculoviral IAP repeat containing 5)
- CCNB1 (cyclin B1)
- CCNB2 (cyclin B2)
- CDC20 (cell division cycle 20)
- CDK1 (cyclin dependent kinase 1)
- E2F1 (E2F transcription factor 1)
- FOXM1 (forkhead box M1)
- KIF20A (kinesin family member 20A)
- PLK1 (polo like kinase 1)
- TK1 (thymidine kinase 1)

Set: PMC9283421-42003 2022 3658 MOESM10 ESM.xlsx-Supple Fig 9a-Transcriptional Levels Of FOXM1-regulated Genes FOXM1
Study: PMC9283421
